Organism: Homo sapiens
Source: Harmonizome dataset Pathway Commons Protein-Protein Interactions
Set type: interacting protein
Association: protein-protein associations from low-throughput or high-throughput protein-protein interaction data
Measurement: association by data aggregation

Genes (301):
VTA1, CTNNA1, CSTA, ACADVL, ARCN1, ERAP1, LGALS4, ITGB4, STARD10, CTNND1, TPD52, SEPTIN2, PIP, TOMM34, CDH1, MYL6B, SNX9, ENO1, CLDN7, ARHGEF10L, CDCP1, TPM3, PLLP, PTTG1IP, CAMK2G,
AGR2, SLC7A1, MS4A5, DUSP23, ARL1, AKT1, KRAS, CD59, CD44, AP3S1, MYO1E, SDCBP, CD63, ECPAS, CHMP4B, DSTN, MDM2, RABL6, ATP2A3, UCK2, TBC1D4, ADD1, TAGLN2, SEPTIN9, AP2A2,
PKN2, PKM, ANXA2, SFXN1, PTGES2, PITPNB, ACBD5, RAB6A, SCP2, VSNL1, CEP170, DYNC1H1, NTPCR, FLNB, ALDH1B1, SAR1A, DYNC1LI2, B3GAT3, DNM2, IL1RAPL1, NAA15, GAPDH, ITGB5, CSE1L, CPT1A,
FAR2, LRRC59, FLNC, LLGL2, G3BP1, SLC2A3, CNN2, EHD4, PLEC, LPCAT2, MYH9, SRP14, ARHGAP1, CYFIP1, FCHO2, STXBP5, CHMP2A, SRP54, HSDL2, SRP72, PLEK2, IQGAP1, CFTR, RDX, SPTBN1,
AHNAK, RSU1, SARNP, MUC2, MYL6, CYTH1, PGAM1, CYTH3, RAB11A, ACP1, UBE2N, ARHGAP8, RRAS, PPP1CA, FASN, SEC22B, MAPRE1, SNAPIN, TSPAN8, EPB41L1, ACSL5, REPS1, PDCD10, SQOR, SLC25A5,
CLINT1, SLC25A1, SNX5, XPO1, NACA, ATAD3A, MSN, LAMP1, AGPS, AP2B1, TLN1, TMEM33, CFL1, ITGB1, RALA, ATP1A1, UBC, RAB7A, CLTC, DYNC1I2, SLC25A3, EPB41L2, FDFT1, PLCB3, MARCKSL1,
CLIC1, PHB1, EIF3M, ACTB, ATP1B3, ACSL3, NSDHL, NIPSNAP1, HADHA, RAN, ARF5, PFKP, PTPN9, EHD1, PLS1, CAPZA1, IGF2BP2, ZC3H15, CST4, HLA-H, MX1, HCLS1, CLTA, DAB2, HADHB,
GNA11, RAB15, CTNNB1, SSRP1, LDHA, CAND1, DTYMK, ITGA2, TMOD2, FLNA, RAB14, DRG1, SYNGR2, COPB2, CNOT9, EZR, PHGDH, ILF3, ANXA1, ETHE1, RHOB, MOGS, HLA-A, LRPPRC, RAC2,
MYO1A, FNTA, COPA, CYTH2, SEPTIN7, RPN2, IWS1, SRP9, COBLL1, MYL12A, ARF6, NPM1, SVIL, PRKDC, PHACTR4, TTC39B, KPNB1, SORL1, AP1B1, SLC25A24, AIP, PLEKHA6, TOMM70, GNAI2, TRIM28,
RHEB, RAC1, TMEM109, NUDT4, PIGS, ADAP1, XPO7, LBR, MCAM, MYO18A, GNPAT, ADD3, LRRFIP2, CUL3, SGPL1, MAPK1, SPTAN1, GPA33, TPD52L2, SLC25A11, CDC42, HLA-B, VPS51, SRPK1, PDS5A,
COPB1, CAPZB, GCN1, RPN1, TFRC, ACTN4, PFKL, SLC1A5, ESYT1, RALB, SEPTIN11, PLD2, ITGAV, ARF3, LGALS3, DIAPH1, RAB5C, HSD17B4, G6PD, MYH14, FANCI, PDZD8, GET3, NIPSNAP2, UBQLN2,
CD9, BZW1, SLC2A14, TMOD3, NSF, ITGA3, RANBP1, FLOT2, MUC13, RAB1A, POTEE, CDK1, PHLDB1, SH3BGRL2, KIF5B, ARF4, SLC2A1, HSPA9, SCCPDH, MIF, BZW2, WASHC4, EPS8, BPNT1, RAB12,
ITGA6

Set: EPCAM
epithelial cell adhesion molecule. This gene encodes a carcinoma-associated antigen and is a member of a family that includes at least two type I membrane proteins. This antigen is expressed on most normal epithelial cells and gastrointestinal carcinomas and functions as a homotypic calcium-independent cell adhesion molecule. The antigen is being used as a target for immunotherapy treatment of human carcinomas. Mutations in this gene result in congenital tufting enteropathy. [provided by RefSeq, Dec 2008] (NCBI Entrez Gene Database, 4072)
Link: http://www.ncbi.nlm.nih.gov/gene/4072
